Disease: immunodeficiency 15A
Species: Rattus norvegicus
Database: Alliance of Genome Resources disease annotations
Description: A combined T cell and B cell immunodeficiency characterized by immune dysregulation, combined T and B cell deficiency, inflammation, and epithelial defects that has material basis in heterozygous missense mutation in the IKBKB gene on chromosome 8p11.21.
Identifier: DOID:0111960
Synonyms: IMD15A
Parent terms: is a autosomal dominant disease; is a combined T cell and B cell immunodeficiency; is a IMMUNODEFICIENCY 15
Evidence codes: IEA electronic annotation

Associated genes (1):
- Ikbkb (inhibitor of nuclear factor kappa B kinase subunit beta): implicated via orthology, IEA based on IKBKB (Hsa), Ikbkb (Mmu)
